Linoleic Acid
Homo sapiens, Harmonizome dataset CTD Gene-Chemical Interactions

An octadecadienoic acid in which the two double bonds are at positions 9 and 12 and have Z (cis) steeochemistry. (Chemical Entities of Biological Interest Ontology, CHEBI_17351)

Link: http://ctdbase.org/detail.go?type=chem&acc=D019787
Set type: chemical
Association: gene-chemical associations by manual literature curation
Measurement: association by literature curation

Genes (41):
AHR, CAT, EDN1, RXRA, VEGFA, CYP1A2, PPARG, CYP3A4, IL2, IL10, IL4, FADS2, CYP2C9, ABCA1, FOXO1, SCD, NCOA2, CREBBP, MMP9, NCF1, NCF2, BCL2, TNF, IL6, MAPK3,
CCL2, CGB3, ABCG1, NCOA1, APOA1, CYP2E1, CYP2C19, IFNG, IL5, NOS2, PPARA, IL1B, SMAD3, AGER, PLD2, PON1
